Organism: Homo sapiens
Source: Harmonizome
Sets of proteins targeted by drugs by manual literature curation

## 4-{2-[(7-amino-2-furan-2-yl[1,2,4]triazolo[1,5-a][1,3,5]triazin-5-yl)amino]ethyl}phenol
Genes: ADORA2A

## (3R,4S)-1-[6-(6-METHOXYPYRIDIN-3-YL)PYRIMIDIN-4-YL]-4-(2,4,5-TRIFLUOROPHENYL)PYRROLIDIN-3-AMINE
Genes: DPP4

## 3',5'-DIFLUOROBIPHENYL-4-CARBOXYLIC ACID
Genes: TTR

## 2-Amino-3-(5-Tert-Butyl-3-(Phosphonomethoxy)-4-Isoxazolyl)Propionic Acid
Genes: GRIA2

## N-{[(2R)-2,3-dihydroxypropyl]oxy}-3,4-difluoro-2-[(2-fluoro-4-iodophenyl)amino]benzamide
Genes: MAP2K1

## 4-Deoxy-Alpha-D-Glucose
Genes: SMARCA5

## 1-BENZYL-3-(4-METHOXYPHENYLAMINO)-4-PHENYLPYRROLE-2,5-DIONE
Genes: NR1H3, RXRA

## (2R)-2-benzyl-3-nitropropanoic acid
Genes: CPA1

## 4-[(1S)-1-(3-fluoro-4-methoxyphenyl)-2-(2-methoxy-5-nitrophenyl)ethyl]-1H-imidazol-2-amine
Genes: BACE1

## (2S,3S)-3-{3-[2-chloro-4-(methylsulfonyl)phenyl]-1,2,4-oxadiazol-5-yl}-1-cyclopentylidene-4-cyclopropyl-1-fluorobutan-2-amine
Genes: DPP4

## 2-[(4-ETHYNYL-2-FLUOROPHENYL)AMINO]-3,4-DIFLUORO-N-(2-HYDROXYETHOXY)BENZAMIDE
Genes: MAP2K1

## 4-(3-{[5-(trifluoromethyl)pyridin-2-yl]oxy}benzyl)piperidine-1-carboxylic acid
Genes: FAAH

## 1-[2-(3-Biphenyl)-4-Methylvaleryl)]Amino-3-(2-Pyridylsulfonyl)Amino-2-Propanone
Genes: CTSK

## 3-[3-chloro-5-(5-{[(1S)-1-phenylethyl]amino}isoxazolo[5,4-c]pyridin-3-yl)phenyl]propan-1-ol
Genes: PLK1

## Alpha-D-Glucose 1,6-Bisphosphate
A D-glucose 1,6-bisphosphate in which both phosphate groups are monophosphates. (Chemical Entities of Biological Interest Ontology, CHEBI_18148)
Genes: PGM1

## Para-Bromobenzyl Alcohol
Genes: ADH1C

## Descarboxy-nor-N(Omega)-Hydroxy-L-Arginine
Genes: ARG1

## Diethylphosphono Group
Genes: BCHE

## 1-(1'-{[3-(methylsulfanyl)-2-benzothiophen-1-yl]carbonyl}spiro[1-benzofuran-3,4'-piperidin]-5-yl)methanamine
Genes: TPSAB1

## 9-Butyl-8-(2,5-Dimethoxy-Benzyl)-9h-Purin-6-Ylamine
Genes: HSP90AA1

## (3Z)-N,N-DIMETHYL-2-OXO-3-(4,5,6,7-TETRAHYDRO-1H-INDOL-2-YLMETHYLIDENE)-2,3-DIHYDRO-1H-INDOLE-5-SULFONAMIDE
Genes: CALM1, CAMK2D

## N-cyclopropyl-4-methyl-3-{2-[(2-morpholin-4-ylethyl)amino]quinazolin-6-yl}benzamide
Genes: MAPK14

## Alpha-D-Glucose-1-Phosphate
A D-glucopyranose 1-phosphate in which the anomeric centre has alpha-configuration. (Chemical Entities of Biological Interest Ontology, CHEBI_29042)
Genes: PYGM

## Octanoyl-Coenzyme A
Genes: ACADM, ECHS1, ECI1

## Sorbitol 6-phosphate
Genes: GPI

## [4-(2-Amino-4-Methyl-Thiazol-5-Yl)-Pyrimidin-2-Yl]-(3-Nitro-Phenyl)-Amine
Genes: CCNA2

## 7-METHOXY-1-METHYL-9H-BETA-CARBOLINE
Genes: MAOA

## 4-(2-{[4-{[3-(4-Chlorophenyl)Propyl]Sulfanyl}-6-(1-Piperazinyl)-1,3,5-Triazin-2-Yl]Amino}Ethyl)Phenol
Genes: ESR2

## [N-(BENZYLOXYCARBONYL)AMINO](4-AMIDINOPHENYL)METHANE-PHOSPHONATE
Genes: PRSS1

## N-METHYL-N-[(1R)-1-METHYL-2-PHENYLETHYL]PROP-2-EN-1-AMINE
Genes: MAOB


Collection: DrugBank Drug Targets
